COLEC10 (Homo sapiens): relations recorded in MSigDB transcription factor motif sets

COLEC10 has its expression controlled by CEBPA; FOXF2; FOXI1; FOXO3; FOXO4; HOXA5; LHX3; MYB; SOX9; TEAD1.